Organism: Candida tropicalis MYA-3404
Source: Gene Ontology annotations
Aspect: biological process
Evidence codes: IEA electronic annotation

Genes annotated directly (1):
- PDC2 (Pdc2p): acts upstream of or within, IEA

GO term: regulation of thiamine biosynthetic process
Any process that modulates the frequency, rate or extent of the chemical reactions and pathways resulting in the formation of thiamine.
Identifier: GO:0070623
Synonyms: regulation of thiamin biosynthetic process; regulation of thiamine anabolism; regulation of thiamine biosynthesis; regulation of thiamine formation; regulation of thiamine synthesis
Parent terms: is a regulation of vitamin metabolic process; is a regulation of sulfur metabolic process; is a regulation of alcohol biosynthetic process
Regulates: regulates thiamine biosynthetic process
